anaphase-promoting complex-dependent catabolic process
Xenopus tropicalis, Gene Ontology annotations

The chemical reactions and pathways resulting in the breakdown of a protein or peptide by hydrolysis of its peptide bonds, initiated by the covalent attachment of ubiquitin, with ubiquitin-protein ligation catalyzed by the anaphase-promoting complex, and mediated by the proteasome.

Identifier: GO:0031145
Synonyms: anaphase-promoting complex-dependent proteasomal ubiquitin-dependent protein breakdown; anaphase-promoting complex-dependent proteasomal ubiquitin-dependent protein catabolic process; anaphase-promoting complex-dependent proteasomal ubiquitin-dependent protein catabolism; anaphase-promoting complex-dependent proteasomal ubiquitin-dependent protein degradation; APC-dependent proteasomal ubiquitin-dependent protein catabolic process; APC-dependent proteasomal ubiquitin-dependent protein catabolism
Parent terms: is a proteasome-mediated ubiquitin-dependent protein catabolic process
Aspect: biological process
Evidence codes: IBA biological aspect of ancestor; IEA electronic annotation; ISS sequence or structural similarity

Genes annotated directly (2):
- ube2s (ubiquitin conjugating enzyme E2 S): acts upstream of or within, ISS; IEA
- anapc4 (anaphase promoting complex subunit 4): acts upstream of or within, IEA | involved in, IBA

Genes annotated directly: acts upstream of or within, IEA (9):
- anapc10 (anaphase promoting complex subunit 10)
- anapc11 (anaphase promoting complex subunit 11)
- cdc26 (cell division cycle 26)
- LOC100494013 (anaphase-promoting complex subunit 4)
- LOC108644504 (anaphase-promoting complex subunit 4-like)
- LOC108645757 (anaphase-promoting complex subunit 4-like)
- LOC116406484 (anaphase-promoting complex subunit 4-like)
- LOC116408778 (anaphase-promoting complex subunit 4-like)
- LOC116408780 (anaphase-promoting complex subunit 4-like)

Genes annotated directly: acts upstream of or within, ISS (4):
anapc13 anapc15 anapc16 fbxo31

Genes annotated directly: involved in, IBA (8):
anapc1, anapc5, cdc16, cdc20, cdc20b, cdc23, cdc27, fzr1
